Organism: Homo sapiens
Source: Harmonizome dataset GeneRIF Biological Term Annotations
Set type: biological term
Association: gene-biological term associations from literature-supported statements describing functions of genes
Measurement: association by literature curation

Genes (25):
- CREB1 (cAMP responsive element binding protein 1)
- MUC19 (mucin 19, oligomeric (gene/pseudogene))
- DSG3 (desmoglein 3)
- IL13 (interleukin 13)
- IL1B (interleukin 1 beta)
- TNF (tumor necrosis factor)
- MMP9 (matrix metallopeptidase 9)
- NGF (nerve growth factor)
- TFF2 (trefoil factor 2)
- LAMB3 (laminin subunit beta 3)
- DSG1 (desmoglein 1)
- EGFR (epidermal growth factor receptor)
- VEGFA (vascular endothelial growth factor A)
- IL1RN (interleukin 1 receptor antagonist)
- CDH1 (cadherin 1)
- PARK7 (Parkinsonism associated deglycase)
- BAX (BCL2 associated X, apoptosis regulator)
- IL6 (interleukin 6)
- HOXB13 (homeobox B13)
- IL4 (interleukin 4)
- MUC5AC (mucin 5AC, oligomeric mucus/gel-forming)
- B4GALNT3 (beta-1,4-N-acetyl-galactosaminyltransferase 3)
- CD55 (CD55 molecule (Cromer blood group))
- CFTR (CF transmembrane conductance regulator)
- CDH3 (cadherin 3)

Gene set: mucous
